# SNAI3 (snail family transcriptional repressor 3)

Organism: Homo sapiens
Source: ChEA3 tissue library, lung
Content: genes co-expressed with the factor in samples of this tissue

Co-expressed genes (300):
SH2D2A, FYN, SYTL3, IL2RG, SKAP1, CD247, BTG1, DEF6, PIK3IP1, RHOH, RASSF5, SELPLG, PRF1, S1PR4, CDC42SE2, CST7, GNG2, PLEKHF1, CYTIP, ORAI1, DUSP2, CD96, PRKCH, TNFRSF1B, MATK,
TRBC1, P2RY10, IL2RB, GFI1, TOMM20P2, ACAP1, TBX21, LY9, PTGER4, DENND1C, INPP5D, RP11-23J18.1, FGD3, RAC2, HERPUD2, RP11-61L23.2, STK17A, LCK, IKZF1, EOMES, RASAL3, ARHGAP25, CYFIP2, RNF166, NCR3,
PIM1, RASGRP1, AOAH, PTGER2, TAP1, PVRIG, PPP3CC, STAT4, PRDM1, NSMCE3, ITGB7, RUNX3, TERF2IP, PITPNC1, ARID5A, LSP1, IL21R, ISG20, EVI2A, ARHGEF3, PRKCQ, PYHIN1, ARL4C, LEPROTL1, IL12RB2,
CCSER2, SNX20, IL10RA, CD53, TRGV10, CLEC2B, LCP1, SMAP2, IL27RA, RASSF1, SASH3, CD5, PNRC1, APBB1IP, SH2D1A, GZMB, GIMAP7, TRGC1, NHERF1, SARAF, CD7, BATF, RP11-75L1.2, PTPN22, MAP4K1,
P2RY8, CD48, IL16, RORA, SLA, PPP1R16B, CXCR4, FCMR, ARHGAP9, GYPC, LIME1, ADGRG5, CD244, NKG7, ID2, ZFP36L2, GNLY, TSC22D3, SOCS1, CXCR6, CREM, IFITM1, CTSW, TRGV7, HLA-B,
KMT2E, TRAT1, CD3E, GATA3, MAT2B, GPR171, LYSMD2, PTPRC, ADORA2A, PSTPIP1, ADGRE5, SAMD3, HLA-A, PTPN7, LIMD2, ZNF831, TRBC2, IGHV1OR15-1, RP11-294C11.4, LTB, HLA-C, MOB3A, TRGC2, NFATC2, TBC1D10C,
SP140, RGS14, CORO7, SIAH2, KLHL28, JAKMIP1, KLRK1, ICAM3, RP11-705C15.2, GZMH, DUSP10, RCSD1, TRGV9, ITK, ITM2A, CALHM2, ITGB2, CCL4, GZMM, IGFLR1, MYO1G, APOBEC3H, SCML4, ELF1, LPXN,
PLCL2, ARHGDIB, PTPRCAP, GIMAP4, ZAP70, TBC1D10A, KLRB1, CRLF3, GIMAP1, CD6, PTPN4, CD69, PTGDR, BMAL1, KLRC3, LAG3, FASLG, CIDEB, CD2, ABI3, ARF6, KLRC1, GABPB1, TNFSF8, DEDD2,
FNBP1, SLC25A38, APOBEC3G, RP11-572P18.1, RAB8B, SLAMF1, CMTM3, STAT5A, TAPBP, CAMK4, PPP2R5C, ICOS, KCNA3, CBLB, WNT1, ALOX5AP, ZC3HAV1, SHISA5, CRTAM, S1PR5, CYBA, ITGA4, TBCC, RETREG3, PEBP1P3,
ADAM8, TRAF3IP3, GPR65, ADA, TOX, ITGAL, FKBP11, TRAC, CHST7, GIMAP1-GIMAP5, PDE4B, CD37, CORO1A, STK10, MFNG, SIT1, MCUB, LITAF, RNF4, DENND2D, TRAV9-2, GPR25, PIK3CD, ZNF394, TAGAP,
FTH1P22, GPR18, HCLS1, GBP2, ARHGAP45, ITPRIPL1, TRAV8-3, TRBV7-9, TREX1, CLEC2D, MEI1, AL078584.1, PSMB10, PDCD1, EVI2B, IPCEF1, AC125232.1, HCST, IL18RAP, UBASH3A, PARP8, XCL2, IRF1, JAK1, NELL2,
JAK3, CXCR3, CD300A, ELMO2, GPR174, LRRC8C, TSEN54, TIGIT, CDC14A, BCL11B, PHF1, STK4, SPSB3, IL32, RP4-583P15.14, RP4-742C19.12, CEP85L, SIPA1, ZNF296, DOK2, THEMIS, MRPL53P1, PCIF1, BLOC1S4, RP11-95M15.2
